mosaic variegated aneuploidy syndrome 7 with inflammation and tumor predisposition
Drosophila melanogaster, Alliance of Genome Resources disease annotations

A mosaic variegated aneuploidy syndrome that is characterized by increased susceptibility to benign and malignant neoplasms beginning in early childhood that has material basis in compound heterozygous mutation in the MAD1L1 gene on chromosome 7p22.

Identifier: DOID:0060982
Synonyms: mosaic variegated aneuploidy syndrome 7; MVA7
Parent terms: is a mosaic variegated aneuploidy syndrome; is a Tumor Predisposition Syndrome
Evidence codes: IEA electronic annotation

Associated genes (1):
- Mad1 (Mitotic arrest-deficient 1): implicated via orthology, IEA based on MAD1L1 (Hsa)
